# STRIP1

Organism: Homo sapiens
Source: miEAA, miRTarBase mature

microRNAs (6):
- hsa-miR-193b-3p
- hsa-miR-30a-5p
- hsa-miR-30b-5p
- hsa-miR-30c-5p
- hsa-miR-30d-5p
- hsa-miR-30e-5p
